Curated Gene Ontology annotations of one organism
Evidence codes: ISS sequence or structural similarity

activation of innate immune response (biological process, GO:0002218)
- TRIM5 (Tripartite motif-containing protein 5): involved in, ISS

activation of protein kinase B activity (biological process, GO:0032148)
- PPIA (Peptidyl-prolyl cis-trans isomerase A): involved in, ISS

apoptotic process (biological process, GO:0006915)
- PPIA: involved in, ISS

cell adhesion molecule production (biological process, GO:0060352)
- PPIA: involved in, ISS

cellular response to oxidative stress (biological process, GO:0034599)
- PPIA: involved in, ISS

endothelial cell activation (biological process, GO:0042118)
- PPIA: involved in, ISS

leukocyte chemotaxis (biological process, GO:0030595)
- PPIA: involved in, ISS

mitochondrial electron transport, NADH to ubiquinone (biological process, GO:0006120)
- MT-ND2 (NADH-ubiquinone oxidoreductase chain 2): involved in, ISS

mitochondrial respiratory chain complex I assembly (biological process, GO:0032981)
- MT-ND2: involved in, ISS

negative regulation of DNA-templated transcription (biological process, GO:0045892)
- Q15JD6 (Protein PML): involved in, ISS

negative regulation of angiogenesis (biological process, GO:0016525)
- Q15JD6: involved in, ISS

negative regulation of cell growth (biological process, GO:0030308)
- Q15JD6: involved in, ISS

negative regulation of oxidative stress-induced intrinsic apoptotic signaling pathway (biological process, GO:1902176)
- PPIA: involved in, ISS

negative regulation of protein K48-linked ubiquitination (biological process, GO:0061944)
- PPIA: involved in, ISS

negative regulation of protein kinase activity (biological process, GO:0006469)
- PPIA: involved in, ISS

negative regulation of protein phosphorylation (biological process, GO:0001933)
- PPIA: involved in, ISS

negative regulation of stress-activated MAPK cascade (biological process, GO:0032873)
- PPIA: involved in, ISS

neutrophil chemotaxis (biological process, GO:0030593)
- PPIA: involved in, ISS

platelet activation (biological process, GO:0030168)
- PPIA: involved in, ISS

platelet aggregation (biological process, GO:0070527)
- PPIA: involved in, ISS

positive regulation of MAPK cascade (biological process, GO:0043410)
- PPIA: involved in, ISS
- TRIM5: involved in, ISS

positive regulation of canonical NF-kappaB signal transduction (biological process, GO:0043123)
- TRIM5: involved in, ISS

positive regulation of protein phosphorylation (biological process, GO:0001934)
- PPIA: involved in, ISS

protein K63-linked ubiquitination (biological process, GO:0070534)
- TRIM5: involved in, ISS

protein peptidyl-prolyl isomerization (biological process, GO:0000413)
- PPIA: involved in, ISS

protein-containing complex assembly (biological process, GO:0065003)
- Q15JD6: involved in, ISS

regulation of apoptotic signaling pathway (biological process, GO:2001233)
- PPIA: involved in, ISS

regulation of lipopolysaccharide-mediated signaling pathway (biological process, GO:0031664)
- TRIM5: involved in, ISS

regulation of viral genome replication (biological process, GO:0045069)
- PPIA: involved in, ISS

removal of superoxide radicals (biological process, GO:0019430)
- MB (Myoglobin): involved in, ISS

respiratory electron transport chain (biological process, GO:0022904)
- UQCRFS1 (Cytochrome b-c1 complex subunit Rieske, mitochondrial): involved in, ISS

response to hypoxia (biological process, GO:0001666)
- Q15JD6: involved in, ISS

C-C chemokine receptor activity (molecular function, GO:0016493)
- CCR5 (C-C chemokine receptor type 5): enables, ISS

NADH dehydrogenase (ubiquinone) activity (molecular function, GO:0008137)
- MT-ND2: enables, ISS

copper ion binding (molecular function, GO:0005507)
- PRNP (Major prion protein): enables, ISS

cytochrome-c oxidase activity (molecular function, GO:0004129)
- MT-CO2 (Cytochrome c oxidase subunit 2): enables, ISS; contributes to, ISS
- MT-CO1 (Cytochrome c oxidase subunit 1): enables, ISS; contributes to, ISS

heparan sulfate binding (molecular function, GO:1904399)
- PPIA: enables, ISS

integrin binding (molecular function, GO:0005178)
- PPIA: enables, ISS

nitrite reductase activity (molecular function, GO:0098809)
- MB: enables, ISS

oxygen carrier activity (molecular function, GO:0005344)
- MB: enables, ISS

pattern recognition receptor activity (molecular function, GO:0038187)
- TRIM5: enables, ISS

peptidyl-prolyl cis-trans isomerase activity (molecular function, GO:0003755)
- PPIA: enables, ISS

peroxidase activity (molecular function, GO:0004601)
- MB: enables, ISS

quinol-cytochrome-c reductase activity (molecular function, GO:0008121)
- UQCRFS1: enables, ISS

ubiquitin-protein transferase activity (molecular function, GO:0004842)
- TRIM5: enables, ISS

Golgi apparatus (cellular component, GO:0005794)
- PRNP: located in, ISS

P-body (cellular component, GO:0000932)
- TRIM5: located in, ISS

PML body (cellular component, GO:0016605)
- Q15JD6: located in, ISS

cytoplasm (cellular component, GO:0005737)
- PPIA: located in, ISS
- TRIM5: located in, ISS

cytoplasmic ribonucleoprotein granule (cellular component, GO:0036464)
- TRIM5: located in, ISS

cytosol (cellular component, GO:0005829)
- PPIA: located in, ISS

external side of plasma membrane (cellular component, GO:0009897)
- CCR5: located in, ISS

extracellular region (cellular component, GO:0005576)
- PPIA: located in, ISS

membrane raft (cellular component, GO:0045121)
- PRNP: colocalizes with, ISS
- CD209 (CD209 antigen): located in, ISS

mitochondrial inner membrane (cellular component, GO:0005743)
- MT-CO2: located in, ISS
- MT-ND2: located in, ISS
- COX5A (Cytochrome c oxidase subunit 5A, mitochondrial): located in, ISS
- MT-CO1: located in, ISS

mitochondrion (cellular component, GO:0005739)
- MT-CO2: located in, ISS
- UQCRFS1: located in, ISS

nucleolus (cellular component, GO:0005730)
- Q15JD6: located in, ISS

nucleoplasm (cellular component, GO:0005654)
- Q15JD6: located in, ISS

nucleus (cellular component, GO:0005634)
- PPIA: located in, ISS
- TRIM5: located in, ISS

plasma membrane (cellular component, GO:0005886)
- PRNP: located in, ISS
- CCR5: located in, ISS

proton-transporting ATP synthase complex (cellular component, GO:0045259)
- MT-ATP8 (ATP synthase F(0) complex subunit 8): part of, ISS

respiratory chain complex IV (cellular component, GO:0045277)
- MT-CO2: part of, ISS
- MT-CO1: part of, ISS

sarcoplasm (cellular component, GO:0016528)
- MB: located in, ISS

Organism: Symphalangus syndactylus
